# abnormal stomach glandular region morphology

Organism: Mus musculus
Source: Mouse Genome Informatics, Mammalian Phenotype annotations of single-gene genotypes

any structural anomaly of the distinct glandular stomach area which in rodents is demarcated from the non-glandular forestomach by the limiting ridge (margo plicatus); the glandular stomach is connected to the small intestine (duodenum); the wall of the glandular stomach consists of, from inside to outside, simple columnar epithelium containing gastric glands, the lamina propria (epithelium and lamina propria form the glandular mucosa), the muscularis mucosae, the submucosa, the muscularis interna and externa (inner circular and outer longitudinal layers of smooth muscle), and the serosa; the gastric glands lined by simple columnar epithelium form deep gastric pits (foveolae) that are perpendicular to the wall of the stomach; three types of gastric glands exist; the cardiac glands, located near the limiting ridge, contain mucous cells; the pyloric glands also contain mucous cells; the fundic glands, which make up the majority of the gastric glands, contain a variety of cells: mucous neck cells, small, basophilic chief cells, and large, round parietal cells with a granular eosinophilic cytoplasm

Genes whose perturbation gives this phenotype (4):
- Atp4a (ATPase, H+/K+ exchanging, gastric, alpha polypeptide): Atp4a<tm1.1Ocalv>/Atp4a<tm1.1Ocalv> PMID:27491072
- Fgfr2 (fibroblast growth factor receptor 2): Fgfr2<tm3Dsn>/Fgfr2<tm3Dsn> PMID:11180951
- Kcne2 (potassium voltage-gated channel, Isk-related subfamily, gene 2): Kcne2<tm1Gwab>/Kcne2<tm1Gwab> PMID:16754665
- Rnf43 (ring finger protein 43): Rnf43<em1Mage>/Rnf43<em1Mage> PMID:30380024; Rnf43<em2Mage>/Rnf43<em2Mage> PMID:30380024

Identifier: MP:0013578
Synonyms: abnormal glandular stomach morphology
Parent terms: is a abnormal stomach morphology
